microRNA set: UAGCGGU
Species: Homo sapiens
Database: miEAA, miRBase Seed family mature

microRNAs (1):
hsa-miR-4321
